GO term: DNA helicase activity
Species: Canis lupus familiaris
Database: Gene Ontology annotations
Description: Unwinding of a DNA helix, driven by ATP hydrolysis.
Identifier: GO:0003678
Synonyms: ATP-dependent DNA helicase activity
Parent terms: is a helicase activity; is a ATP-dependent activity, acting on DNA
Child terms with annotated genes: four-way junction helicase activity (7); single-stranded DNA helicase activity (21); double-stranded DNA helicase activity (2); 3'-5' DNA helicase activity (20); 5'-3' DNA helicase activity (11); forked DNA-dependent helicase activity (2)
Aspect: molecular function
Evidence codes: IBA biological aspect of ancestor; IEA electronic annotation

Genes annotated directly (9):
- DHX30 (DExH-box helicase 30): enables, IBA; IEA
- DHX36 (DEAH-box helicase 36): enables, IBA; IEA
- HFM1 (helicase for meiosis 1): enables, IBA
- MCM2 (minichromosome maintenance complex component 2): contributes to, IEA | enables, IEA
- MCM6 (minichromosome maintenance complex component 6): contributes to, IEA | enables, IEA
- MCM7 (minichromosome maintenance complex component 7): contributes to, IEA | enables, IEA
- MRE11 (MRE11 homolog, double strand break repair nuclease): contributes to, IEA
- RAD50 (RAD50 double strand break repair protein): contributes to, IEA
- SNRNP200 (small nuclear ribonucleoprotein U5 subunit 200): enables, IBA; IEA

Genes annotated directly: enables, IEA; IBA (4):
RUVBL1, RUVBL2, TWNK, BRIP1

Genes annotated directly: enables, IEA (26):
ERCC6L, MCM9, PIF1, CHD8, BLM, WRN, XRCC5, DDX11, POLQ, FBH1, RTEL1, NAV2, ERCC2, MCM4, G3BP1, RECQL, MCM3, SUPV3L1, DNA2, RECQL5, MCM5, XRCC6, HELB, CHD1L, ERCC3,
DHX9

Further genes annotated to more specific terms (18):
HELQ MCM8 CHTF18 RFC3 WRNIP1 RFC4 RFC2 ASCC3 FANCM SETX ZGRF1 A0A8I3PIT3 IGHMBP2 RECQL4 MCMDC2 SMARCAL1 UPF1 RFC5
